microtubule-based movement
Caenorhabditis elegans, Gene Ontology annotations

A microtubule-based process that results in the movement of organelles, other microtubules, or other cellular components. Examples include motor-driven movement along microtubules and movement driven by polymerization or depolymerization of microtubules.

Identifier: GO:0007018
Parent terms: is a microtubule-based process
Child terms with annotated genes: cilium movement (7); transport along microtubule (70); establishment of mitochondrion localization, microtubule-mediated (4); microtubule sliding (1); chromosome movement towards spindle pole (10)
Aspect: biological process
Evidence codes: IBA biological aspect of ancestor; IDA direct assay; IEA electronic annotation; IMP mutant phenotype; NAS non-traceable author statement

Genes annotated directly (7):
- kap-1 (Kinesin-associated protein): involved in, IDA PMID:17000880; NAS PMID:20498083; IBA
- klp-11 (Kinesin-like protein): involved in, IDA PMID:17000880; NAS PMID:20498083; IEA; IBA
- klp-15 (Kinesin motor domain-containing protein): involved in, IDA PMID:15850386; IEA; IBA
- klp-20 (Kinesin-like protein klp-20): involved in, IDA PMID:17000880; NAS PMID:20498083; IEA
- lis-1 (Lissencephaly-1 homolog): involved in, IMP PMID:15331665
- unc-104 (Kinesin-like protein unc-104): involved in, IDA PMID:10220328; IEA
- zen-4 (Kinesin-like protein): involved in, IDA PMID:15282614; IEA; IBA

Genes annotated directly: involved in, IEA (11):
che-3, klp-17, unc-116, ift-81, dhc-1, klp-6, osm-3, klp-3, bmk-1, dhc-3, vab-8

Genes annotated directly: involved in, IEA; IBA (8):
dli-1 dyrb-1 klp-12 klp-13 klp-18 klp-19 klp-4 klp-7

Genes annotated directly: involved in, IBA (5):
- klc-1 (Kinesin light chain)
- dylt-3 (DYnein Light chain (Tctex type))
- dylt-1 (DYnein Light chain (Tctex type))
- klc-2 (Kinesin light chain)
- dylt-2 (Tctex1 domain-containing protein 2)

Complexes and other annotated entities (1):
- Kinesin II motor complex: involved in, NAS PMID:20498083

Further genes annotated to more specific terms (72):
- ift-20 (Intraflagellar transport protein 20 homolog)
- lmn-1 (Lamin-1)
- knl-3 (Kinetochore NuLl)
- inpp-5K (Inositol polyphosphate 5-phosphatase)
- ift-74 (Intraflagellar transport protein 74 homolog)
- nud-2 (Protein nud-2)
- sad-1 (Serine/threonine kinase SAD-1)
- dnc-2 (putative dynactin subunit 2)
- cul-2 (Cullin-2)
- dyf-2 (WD repeat-containing protein dyf-2)
- dyci-1 (WD_REPEATS_REGION domain-containing protein)
- unc-83 (KASH domain-containing protein;Nuclear migration protein unc-83)
- syd-1 (Rho GTPase-activating protein syd-1)
- dyf-13 (Intraflagellar transport protein 56 homolog)
- cfap-20 (Cilia- and flagella-associated protein 20)
- cdka-1 (Cyclin-dependent kinase 5 activator 1)
- ifta-1 (Anaphase-promoting complex subunit 4-like WD40 domain-containing protein)
- F42C5.9 (PH domain-containing protein)
- ift-139 (Tetratricopeptide repeat protein 21 homolog)
- csc-1 (Chromosome segregation and cytokinesis defective protein 1)
- che-13 (Intraflagellar transport protein che-13)
- bbs-8 (Tetratricopeptide repeat protein 8)
- unc-84 (Nuclear migration and anchoring protein unc-84)
- xbx-1 (Cytoplasmic dynein 2 light intermediate chain 1)
- daf-10 (Intraflagellar transport protein 122 homolog)
- samp-1 (Transmembrane protein 201 homolog)
- cln-3.2 (Battenin)
- dyf-3 (Clusterin-associated protein 1 homolog)
- ift-43 (Intraflagellar transport protein 43 homolog)
- bicd-1 (Protein bicaudal D homolog)
- unc-76 (MitMem_reg domain-containing protein;UNC-76)
- spdl-1 (Spindly-like protein spdl-1)
- stau-1 (DRBM domain-containing protein)
- Y67A10A.7 (Armadillo repeat-containing domain-containing protein)
- cdk-5 (Cyclin-dependent-like kinase 5)
- pezo-1 (Piezo-type mechanosensitive ion channel component 1)
- arl-13 (ADP-ribosylation factor-like protein 13B)
- zyg-11 (Early embryogenesis protein zyg-11)
- wdr-60 (WD Repeat protein)
- F52B5.2 (Protein kinase domain-containing protein)
- osm-12 (BBSome complex member bbs-7)
- rec-8 (Meiotic recombination protein rec-8)
- apd-3 (AP-3 complex subunit delta;AP-3 complex subunit delta domain-containing protein)
- dyf-5 (Serine/threonine-protein kinase dyf-5)
- ndc-80 (Kinetochore protein ndc-80)
- dyf-6 (Intraflagellar transport protein 46 homolog)
- osm-1 (Intraflagellar transport protein osm-1)
- arp-11 (Actin-related protein 10)
- R02E12.4 (Tektin)
- arp-1 (Actin)
- bbs-1 (BBSome complex member BBS1)
- syd-2 (Liprin-alpha)
- dyf-11 (TRAF3-interacting protein 1)
- rbx-1 (RING-box protein 1)
- pct-1 (Cyclin-dependent kinase 17)
- che-11 (WD_REPEATS_REGION domain-containing protein)
- ril-2 (RNAi-Induced Longevity)
- miro-1 (Mitochondrial Rho GTPase 1)
- osm-6 (Intraflagellar transport protein 52 C-terminal domain-containing protein)
- ifta-2 (Intraflagellar transport associated protein 2)
- dlc-1 (Dynein light chain 1, cytoplasmic)
- sam-4 (BLOC-1-related complex subunit 5)
- cln-3.1 (Battenin)
- dyf-1 (Tetratricopeptide repeat protein 30 homolog)
- elc-1 (Elongin-C)
- osm-5 (Intraflagellar transport protein 88 homolog)
- arl-8 (ADP-ribosylation factor-like protein 8B)
- cyy-1 (Cyclin-Y)
- trak-1 (HAP1 N-terminal domain-containing protein)
- rod-1 (Kinetochore-associated protein rod-1)
- egal-1 (Egalitarian protein homolog)
- gasr-8 (uncharacterized protein)
